cellular response to fluid shear stress (GO:0071498)
Mus musculus, miEAA, GO Annotations indirect mature

microRNAs (44):
mmu-miR-101a-3p, mmu-miR-106a-5p, mmu-miR-106b-5p, mmu-miR-1192, mmu-miR-124-3p, mmu-miR-129-1-3p, mmu-miR-129-2-3p, mmu-miR-149-5p, mmu-miR-150-5p, mmu-miR-17-5p, mmu-miR-181a-5p, mmu-miR-181b-5p, mmu-miR-181c-5p, mmu-miR-181d-5p, mmu-miR-1896, mmu-miR-1971, mmu-miR-1981-5p, mmu-miR-20a-5p, mmu-miR-20b-5p, mmu-miR-223-3p, mmu-miR-23a-3p, mmu-miR-24-3p, mmu-miR-26a-5p, mmu-miR-26b-5p, mmu-miR-27a-3p,
mmu-miR-27b-3p, mmu-miR-2861, mmu-miR-3064-5p, mmu-miR-3065-5p, mmu-miR-3083-5p, mmu-miR-3085-3p, mmu-miR-3094-5p, mmu-miR-30e-5p, mmu-miR-3110-5p, mmu-miR-327, mmu-miR-340-5p, mmu-miR-3473b, mmu-miR-377-3p, mmu-miR-384-3p, mmu-miR-495-3p, mmu-miR-5101, mmu-miR-5125, mmu-miR-5127, mmu-miR-93-5p
